ZNF594 (zinc finger protein 594)
Homo sapiens, ChEA3 tissue library, fibroblast

Content: genes co-expressed with the factor in samples of this tissue

Co-expressed genes (300):
LDHBP1, KCNH6, RPS24P8, OR7E39P, RP5-1068B5.1, PFKFB1, HOATZ, OR7E43P, SCN3B, RP11-52B19.10, SLC9B1, PIAS1, CDKL5, EPHA10, RP11-244F12.1, DAPL1, GPR132, SFMBT1, RP11-346D6.4, ZBTB8B, PRMT8, CFAP418, EXPH5, TTBK2, SKP1P1,
MTCO3P21, RPL31P2, C6orf141, RPL12P17, CAPNS2, RP3-393P12.1, IL10, CYP17A1, FUT1, QTRT1, RP13-383K5.4, CCL22, TBX6, KCTD9P2, ZNF180, RP11-486A14.1, CHEK1, LRG1, G6PC2, NPHS1, BNIPL, NCCRP1, ETFA, TSLIG2, C5AR1,
C1orf210, NR5A2, PDCD7, KCTD9P4, MAPT, GSTM1, RP11-758N13.3, MAB21L3, ZNF154, NKTR, ZNF844, CLDN22, STKLD1, KIR3DX1, ITGAL, RPL12P10, AC063976.7, RP11-234N17.1, PAQR6, SPSB4, CC2D1A, PCDHB11, AIRE, ZNF548, FCRL2,
SKAP2, RP11-58E21.1, RP11-941H19.2, POLM, RPS6KL1, ACAP1, STAC2, USP47, ZIK1P1, CFAP299, ZNF91, ZNF470, RP11-3D23.1, GPAM, SDR42E1, GPR12, MPIG6B, IQCN, PARD6G, RP1-283E3.4, CCDC88B, NDUFS6, CCDC144CP, ZNF764, UBAP1L,
ACAD8, LRRC46, GP2, PLEKHH1, CNKSR3, SLC13A5, VAV1, ALG1L9P, ATAD5, ART3, UPK1B, PSMD10P2, BCAS1, RP11-492M23.2, ZNF521, ZNF747, BICDL1, ZNF292, MTRFR, SPRING1, MYOZ3, NADK2, ZNF766, SPC25, AC016712.1,
MILR1, SPMIP8, ZNF431, IKZF3, GRM6, ARID4B, ISLR2, FBXO24, RP11-531F16.3, RP11-805L22.2, ING1, CYP8B1, RPS24P6, RSPH3, ZNF714, TTLL2, KCNG4, FN3K, GNG7, SENP7, WNT9B, MGC2752, ZNF445, FRG2, IFT22,
SEC14L4, KCTD18, ZNF675, ALMS1, ZFP14, CRIPTO3, TRPM3, WWC1, HSPBAP1, ZNF665, UBE2K, OR1AB1P, SLC7A13, ZNF793, CTD-2554C21.2, AC074019.2, GARIN2, A2ML1, ZNF850, SRGAP3, PRKAA2, ATP7B, RP11-77H9.1, ZNF169, ZNG1C,
PLEKHH2, ZNF713, SLC36A2, MED31, HOGA1, ANKRD30BP2, TMC8, C2orf81, ZNF708, GS1-309P15.4, CR1, GABPB2, BTBD18, OPRD1, AC008565.1, LA16C-431H6.6, MGA, FAM221A, CFAP97D1, MARK3, CMB9-22P13.1, NOTO, SULT2A1, SEMA6B, ZNF207,
ZBTB37, RBSN, HELB, SEPTIN9, RNFT2, PDHX, BRI3BP, DHODH, ATCAY, RPL21P131, APTX, ZNF543, SNX29P2, CTCFL, CLMN, PDP2, GBA2, CEACAM22P, FBXO43, ZNF486, RP11-483G21.3, MFSD2B, CATSPERG, RP11-74M13.4, ACBD7,
TMEM268, RP3-499B10.3, CALN1, AC005154.7, LRIG2, RP13-130D24.1, FAM227A, AOC4P, METTL2B, APOBEC3D, RPL23, SPACA6, CCDC163, RPS25, HSD17B13, ZNF264, ZMYND10, SLAMF6, TLCD5, UBXN11, ECT2L, NDUFB5, PIGR, GNB5, ZNF519,
KBTBD12, RPL21P119, RP11-619A10.1, CFAP92, PLEKHM1P1, SNRPFP1, MPV17L, SLC60A1, TAS2R4, ZNF2, CTB-50L17.14, AC156455.2, RAD1, ZNF585B, ZNF8, RAPGEFL1, ZNF490, COL9A1, ZNF366, SMPD3, MAPKAPK5, RP11-308D16.2, SMYD4, ABCA17P, CNBD2,
LRCH3, FHIT, ZNF785, TBC1D27P, SCAI, TTYH1, RANBP2, B3GNT6, EPM2AIP1, LY6G5B, OLAH, CEP43, SSTR2, STMND1, MCF2L2, CCDC27, PPM1D, AC013262.1, DMAC2L, ZC3HAV1L, HLA-V, CACNG3, SPIDR, TRIM68, HSPA4L
